Organism: Homo sapiens
Source: Enrichr library GO Biological Process 2026
Set type: genes annotated to a Gene Ontology biological process
Resource: http://www.geneontology.org/

Genes (9):
- GRXCR1 (glutaredoxin and cysteine rich domain containing 1)
- TOMT (transmembrane O-methyltransferase)
- WHRN (whirlin)
- IFT88 (intraflagellar transport 88)
- SLC4A7 (solute carrier family 4 member 7)
- USH1C (USH1 protein network component harmonin)
- TSKU (tsukushi, small leucine rich proteoglycan)
- ADGRV1 (adhesion G protein-coupled receptor V1)
- PDZD7 (PDZ domain containing 7)

Set: Inner Ear Receptor Cell Development (GO:0060119)
